Gene set: intermediate stratum of r8Tr
Species: Mus musculus (genes given as human orthologs)
Database: Harmonizome dataset Allen Brain Atlas Adult Mouse Brain Tissue Gene Expression Profiles
Set type: tissue
Association: gene-tissue associations by differential expression of gene across tissues
Measurement: gene expression by in situ hybridization

High expression (692):
RBIS, APH1A, COQ3, TYMS, TUBE1, FOXD2, PTH1R, TECR, MMRN2, CLRN1, DMXL1, THOC7, EPHB2, RNF168, DIPK1A, SH2D4A, NYNRIN, PLEKHN1, TYW2, CCDC102A, GPR143, NOD1, ADAM32, PBRM1, PRKD1,
GHSR, UBE2R2, PIGX, PAX7, SLC25A40, RBMS1, PCSK7, GFUS, IHH, ZNHIT1, ATP4A, MTDH, ATG14, ING1, FLT4, SHROOM2, MSH2, GNE, SLC4A8, GALNT12, SYMPK, STOX1, RAB32, MPP1, KCNJ1,
ANGPTL6, URB2, TLR5, NKRF, PLXNB3, ADAMTS14, EPPK1, PIGB, TACR2, SLC11A2, ASIC5, SLC6A16, MRM3, FASTKD1, STAB2, PRELID3A, ZBTB1, ZFP1, PSMA7, ANGPTL2, CCDC174, CBY2, ASTE1, MRPL43, ZNF654,
IL21R, IMP3, DCAF15, GJA3, FDX1, GLB1L3, LSP1, UBXN7, HMGXB3, EME1, ACBD3, ITPR2, NR2C2AP, SMU1, PGP, VWA2, RPAP1, HJURP, MRE11, TBXT, SLC34A2, NME2, ATIC, FKBP2, GHRH,
CLN8, NDUFB10, TIGD4, TCIRG1, DYNLT2B, DCUN1D4, LRRC3C, LATS1, TEFM, ALG6, PIKFYVE, ECM1, PRKAR2A, RGS10, FARSB, ADCY10, HOXC11, BICDL1, SIT1, DSCC1, OR51S1, TMEM267, ASGR1, RRM1, LLGL1,
MBNL1, KRT73, PTCD2, SMARCA2, METTL24, LCN10, TRIM72, MREG, ZBTB25, MEFV, ARHGEF10, XKR9, CDCA4, SELENOO, CORO6, C4orf50, BACC1, QTRT2, LIG1, SNX3, EIF4B, GPX5, TIRAP, PFN4, ARAP3,
IL36R, PLCB3, MEN1, DNMT3A, RTL8C, PAPSS1, VEPH1, NCCRP1, GOLT1B, UBE2N, LYSMD1, CHPF, TRPV6, ZBTB40, ADORA3, ZNRF2, FLT1, KCNA7, RNF224, SLC22A24, LRRCC1, PNKD, TK1, PAX8, PRKAA2,
DTD1, KCNA10, ADAM9, CREB3L2, CCT6A, PMS1, GIMAP1-GIMAP5, CD46, PIGZ, RGSL1, TMEM80, RSAD2, PIGQ, ENTPD5, F11, STIP1, TMCO5A, KAT2B, R3HDML, HOXC4, POFUT4, TCEA3, MRPL20, SLC15A5, MSX2,
BABAM2, YRDC, FUCA2, KIAA2013, BBS2, COMMD9, KMT2B, NFS1, AEN, STIL, NUP54, MRPS7, LDAH, SZT2, NT5DC1, EEF1E1, MAP3K4, CLUH, CNTNAP1, STAT2, SRPRB, SCARB1, RNF4, FUT1, UNC93A,
KLF1, ADAMDEC1, PAK4, PFKFB3, MYLK4, ATAD2B, CRPPA, EXOSC1, CAPN7, SUCNR1, MRPL10, SRPK3, SYCP3, ZNF326, TLK2, ZBTB7C, TRMT1L, ZNF519, TICRR, OR13G1, GLB1L, GLIS2, MRPL19, BCL6B, INTS10,
OSBPL1A, NAIF1, FARSA, NCKIPSD, CIDEC, GARIN2, PPP1CB, CCL1, HIGD2A, TSC1, SLC9D1, CYSLTR1, PKD1L3, TCEANC2, GSTM3, SNAPC5, AANAT, MIA2, CCDC68, CMC1, HOXB2, COPG2, TIMM17A, SLC25A25, LVRN,
ZNF444, FAM111A, OR51I2, UNCX, ACAD9, ZNF800, PTPRM, UBL3, PSTK, ERMARD, GAL3ST4, SDR39U1, TAF1B, SYNCRIP, IL17A, EPHX3, EIF5, WNT4, ARL4C, ZNF707, MOB3C, C2, MSGN1, VWCE, OCIAD1,
TIMM23, LIPE, SOX11, PDZK1, GFI1, COL14A1, RBP2, SAT2, ALS2CL, LEPROTL1, FMO3, TCERG1L, DOP1B, GPR150, HAO1, RYR2, CCR2, STK31, GPR157, ATF3, PTGR1, MYO1G, BAG2, PDCD11, DDX60,
RABGAP1, PHKG1, KANK1, FGFR2, NDUFS3, LYZL6, BBOX1, MTERF3, ATP1B4, TFDP2, NMRAL1, KDM5D, PRRX2, NSUN5, MRPS6, BTNL9, GPR152, TXLNG, ANKRD12, CXCR6, DOK7, GNAT3, PTRHD1, POLR2M, SCFD1,
KCNK6, VSX2, ITGAX, WNT2B, SLAIN1, EPM2A, CDKL4, ANKRD28, ZNF618, OAS3, ELOVL6, SLC5A6, CELA1, COA3, ZFAND1, ENAH, CAPN5, RIC3, ADGRE1, TAOK3, PSMD11, UFSP2, SLC34A1, ELMOD2, ZMPSTE24,
PARP16, MVB12B, ANKRD60, PIGO, LIG4, GSDME, CD48, NDUFB8, MAGEA10, GPATCH11, KCNS3, PPM1K, USP8, STX6, ZBTB7A, GTF2B, TDRD1, HOXB5, VPS29, SLC35B4, STOML3, UBLCP1, MCC, AVL9, DCP2,
FBXO27, MMD2, YLPM1, AAMDC, VPS41, XPA, BUB1B, STBD1, PYGO2, NAA10, ARID3A, OPN4, TYW5, PKP1, ADGRG3, USP33, RND1, FGF20, BIN1, SCAMP3, MGRN1, SIGLEC9, KIF26B, MARF1, STEAP4,
JAKMIP2, DRG1, ASPG, HAGHL, NUBP1, DNAAF11, PARD6A, TRPM2, METTL15, GCFC2, SYNRG, NCDN, NRF1, TMEM252, G0S2, PLXNA3, MTF1, TEX46, TBX15, HIKESHI, PAIP2, CYP2R1, YIF1B, FKTN, ASAH1,
P2RX3, CHRNB1, ELOVL2, CTDP1, BPNT1, GLT1D1, HOXC5, CD151, SSTR3, DNAH10, CLTB, PIK3CG, ARHGEF40, MAP2K7, GRSF1, XIAP, SMG6, BPIFB6, AGAP3, RARA, TXNRD3, CCDC47, GABPB1, NT5C1B, C12orf60,
LSM3, PLXDC1, RBP3, SLC25A10, PPP2R3C, MTO1, CPEB3, FANCA, CAMSAP3, PDE8A, TFEC, KMT5A, DDIT4, MOCS2, HOXB13, MAP1LC3B, RTN2, GLRX3, FSIP2, TCP11L1, LMAN2, NUAK2, TMEM39A, KCNH2, TBC1D5,
KAZALD1, EIF3D, MRPL51, PNPLA6, FOXO4, CBLIF, CAMSAP1, TAAR9, LAS1L, ITGB1BP2, BRICD5, EXOC6B, PTPRCAP, NKIRAS1, PRR18, ANO4, ZNF24, NEUROG3, CDCP2, TULP4, POC5, NAT9, TMEM208, DNAAF6, SMIM19,
RASSF4, NIT1, CYP7A1, MPC1, SPIN4, PRAM1, ASAH2, IDO1, EAF1, TTI2, FBXO31, TSPO, HS6ST1, ZFP2, GTF3C6, DHDDS, OR13A1, VDAC3, NIPA2, FBXO34, PHF21A, ADAM17, ZZZ3, VASH2, GPR63,
PIGT, SPDYA, E2F6, ARHGEF37, CCKAR, SCAND1, TMEM231, NFX1, THTPA, SLC9B2, PRIM1, PM20D1, FBXO7, PPHLN1, MNMIP1, CLTA, YPEL3, ASB6, POFUT2, EIF3F, LRRC14, ATP5MF, ZFP3, CRYBB3, ESF1,
ICAM1, GPR180, SMAD6, TSEN54, CBY3, SPTLC2, PSMC6, SPAG7, KATNIP, FAM169A, GFRA4, TXNDC9, EBAG9, KLHL24, HMGA1, THAP12, CAMTA1, LIMK2, CCT7, ILRUN, MTOR, SHLD1, DNAJB14, CMPK2, AP3S2,
HOXC6, FADS3, NOD2, DDR2, ST3GAL3, SLC27A2, FAM151B, PAIP1, ZBTB21, HOXA2, MRPS10, TUBB4A, GUCY1A2, NKIRAS2, IL33, HPRT1, OSBPL7, HACD1, DHX37, DUSP28, ITSN2, REPS1, TFAP2A, ABCC1, ZNF383,
ITPKB, LY75, SMG8, EML1, ALMS1, SGCA, AKAP7, CDH7, TRAF2, TBC1D31, AUNIP, HCK, TBX20, RPL13A, MTAP, HARS1, OSTC, TFRC, ZCCHC2, PAX2, TLR8, MCF2, DNAJC1, SLC39A4, HNF1B,
ABCD1, MECOM, DRC2, SPNS2, SLC6A13, CMTM2, CCDC121, CD300LF, HMX1, CUL4A, SURF2, BRSK2, IFNLR1, PAM16, RPRD2, USP5, KCNQ2, TAGLN2, RNF220, ASB12, KPNA2, TAS2R46, TRMU, GDAP2, EBNA1BP2,
ALKBH4, LY6G6D, ADCY3, SNX19, TRPM5, C1QL4, B3GALT5, MSH5, CSDE1, C8orf74, CABLES2, OR7C1, UROS, DISP2, STARD9, SGPL1, NR1D1

Low expression (549):
OR52I2 CCNG1 CES4A ENOX1 SUCO LRRC3B ECT2 CCL25 ZIC2 ZNF648 RGR HACL2 SLC25A35 C1orf54 NIPAL2 TBC1D32 TMEM119 TOMM6 CLCA1 KRI1 METTL8 OSBPL3 MRGPRG ITM2B MMRN1
LLGL2 ZHX2 DNAH5 VPS52 RHOBTB2 RETN HSD17B10 FMO1 DNAJC4 TXNDC2 ALDH6A1 MIS12 SEC63 MATN4 CABP5 OXCT1 LIMA1 GPR33 SERPINA1 SLC25A42 ARHGEF26 CCNB1 PDE5A LARGE2 AUP1
CYBB KMT5B FAM180A NEURL3 WIPF1 ILK NR2F1 CUL2 APOLD1 RPL11 ZNF354A TOM1 KMO NEDD8 MTMR10 NME4 SDCCAG8 NEIL3 EEF1G MLF2 EGFL7 SYTL4 QPCT LPO SULF2
LRRK2 IFT38 NUPR1 PES1 ANAPC16 LACC1 WLS NAGA EMP3 NECAP2 SLC15A2 SNAI1 FERMT1 SLC26A11 SLC38A10 PIGN ALAS1 F3 UGT2B7 ZNF346 SELL FXYD1 ARAF KANSL1 ESYT2
TAFA3 DYNLRB2 IFIT1B LIPN CHAC2 IER3IP1 SLC39A1 MCFD2 ARSK ZNF334 TMED7 DCTPP1 FAP HMGCS2 CDCA3 ZDHHC23 ZNF551 RARS2 TRAFD1 UBE2A MADD ZCCHC9 TMEM168 MEGF6 PSMD3
TPD52 TMEM82 LYG1 C10orf53 LRRC42 COL22A1 XRCC4 CLPS CLBA1 ELMO2 RNF24 PLEKHG6 NADSYN1 GNPAT WBP4 APH1B ZNF91 MAMDC2 LXN RCN3 SPATA2 SPAM1 FBLIM1 MCRIP1 BACE1
CRIP3 TAS2R10 RTL6 VMAC RIPOR2 NPEPPS RSBN1 INMT TXNIP TRAF4 MAST3 ZNF565 CA13 CSTF3 PDX1 SPMAP1 FOXC1 STAT6 PNLIPRP2 SPCS1 CCNJ COQ8A LSR SNRNP35 CFB
SSR3 GPR26 PARP8 CD79A HIF3A ZFPM2 LOC102723903 NME7 MMP12 UHRF1 CASP7 PPRC1 INPP1 FOXH1 APBA3 DNASE1L3 C11orf96 MICAL1 TRAM1 DERA PRDM9 KCNK4 SGCE TTPA MACROH2A1
STAT5B PCOLCE PPIL6 NARS2 XYLT2 MED29 NT5C2 OTUD4 FXR2 RFLNB PIP5K1A PRR14 RNASE1 GOLGA2 DZIP3 KATNAL1 SHANK2 ZFP36L1 SMAGP SELENON CXCR1 CTNND1 CPNE2 TMEM237 NCOA3
ELAPOR1 PELI1 MRPL27 NPM3 SLC22A25 OPLAH MAF1 SNRNP25 PRKRIP1 A3GALT2 COL1A1 ADPGK TTC13 AP3D1 MYLIP AIRIM TAAR6 MYOD1 LECT2 RDH5 NSMCE4A PI15 EXOC3 TEX9 ZNF496
LYRM2 ARFGAP3 SKI UBQLNL CHD3 SRPX2 MID1IP1 RNPC3 SLC5A11 RIPK2 MMS22L TTLL6 WIPI2 SBDS C7orf25 SAYSD1 GPAT2 IL9R DLG5 APIP NRARP FIRRM PTPN4 TMEM154 EMSY
CHRDL1 MND1 FUNDC2 FERMT2 LSM6 DSTN AQP3 SHMT1 PTK2 ATG13 KLHL3 DCAF12 SLC34A3 BDKRB1 PLPPR1 ALDH18A1 TTC16 KRAS TP53RK ADNP2 FSHR TMEM204 EMC2 PSMG3 FRMPD2
APOF CYYR1 SUMO2 SLC16A13 TBC1D13 RPL27 FCGR2B KCNG3 NUCKS1 C5orf46 GPC6 TMEM17 CNPY4 TTC8 MMP8 RBP4 ABHD16B LTV1 MTERF4 OR5J2 SHTN1 GRAP2 PRR3 PACSIN1 DDB2
NLRP5 RBPMS CYP17A1 RNF141 PAPOLG CSNK2A1 UBE2T AS3MT XPO1 HCFC2 IL10RB DUSP12 RHBDL1 TDP1 MPPED2 FNDC8 ZBTB22 UBE2H TIMM17B SENP3 C17orf58 LRRC40 PLB1 BRMS1 PRPS2
MTMR4 RPE HSD17B12 TSKU WWTR1 TAFA2 COL8A2 DOLPP1 DLGAP4 KCNU1 PLEKHF1 PTPRN2 FAAH AGXT SPAG8 ARID1B EXT2 PTGS2 SAR1A FBXW5 MOGAT2 API5 KCNMB4 DGKG CA4
SMARCC2 SNX24 ATAD1 CNOT9 PTPDC1 TCEANC GARNL3 SPHK2 PLAC1 PKM GRIK4 SELENOW DOHH CREG1 PIGL IVNS1ABP ZC3H10 DDAH1 SMYD1 PLOD2 GBP4 SLC6A19 NOX4 RNFT1 CLPP
F2RL1 ADGRF2P C8orf76 FIS1 SERGEF FERRY3 PDE10A DENND1C HSPA1L TRPT1 ATF5 SECISBP2L POLR2D RPA3 LIX1 TSPAN33 ROM1 GFPT2 KRT24 PHF14 VCF1 SENP6 UQCRC2 ABRAXAS1 HABP2
FKBP1A RPGR ADH1C TRAPPC14 GCA EXOC6 GUCY2C ZFP92 APPL2 POFUT3 KLF15 DHX40 EPB41L2 CLDN8 ICOS NOP53 H2BC18 ZNF365 DCAF12L2 AGBL5 B3GAT1 DHRS7C GPX8 CYP3A5 ARHGAP1
RING1 MYO1B PRRC1 ANO1 ZNF397 TEX13A CSTPP1 DNAI4 C1QC SLC2A13 OAF SQLE RIN1 IQGAP2 BSX SRSF6 MTMR9 MRPS17 MYF6 KIAA1191 HSD17B4 MFNG RAI14 BBS9 FLAD1
ZNF467 VTI1B DHX16 MTFR1L L3MBTL3 SPP2 IGFBP1 CORT PRDX6 B3GNT3 ABI1 CD47 POP1 GSX2 GABRA1 EVC FAM20B SND1 NXPH3 ATF7IP2 TAGAP NLRP2 COMMD3 SLC68A1 KRT79
GKN1 GPR20 GRK3 KIAA0825 SMPD4 ERLIN2 SURF4 PSD2 SLC7A8 TAOK1 RICTOR SERPINB4 DARS2 MPG MFSD2A SLC1A2 WFIKKN2 BCL2L2 CNOT8 CILK1 CHSY1 TMEM132A PCDHGC3 PLEKHA4 SETD3
TGFB1 YME1L1 CDK5R2 REEP3 SPMIP8 ACADVL METTL25B MOV10 TTYH1 CDK5 CDHR2 SDK2 SPATS2 VPS26A PBX2 SLC51B SASH3 TEX38 UGT2A2 CYB561 RPL22 TMEM71 ACAD10 CHAF1A
